Organism: Homo sapiens
Source: Enrichr library PhenGenI Association 2021
Set type: genes mapped to variants associated with a trait
Resource: https://www.ncbi.nlm.nih.gov/gap/phegeni

Genes (77):
KCNIP4, LOC642484, MTRR, DAB1, GALNTL6, CFAP418-AS1, LINC01194, NTM, CNTN4, RBFOX1, SNCAIP, TMEM132E-DT, RPL18P3, CCDC178, DOK5, MEAF6, MIR548AG1, CTNND2, DCHS2, RPL35AP21, RNA5SP93, CFAP95, RSL24D1P10, ANO6, MIR3920,
ANGPTL5, SOX11, TXNL1, CCL1, RORB, DCC, RPSAP48, ARK2N, FNDC1, LOC101928627, GPC6, PFDN4, RPS23P5, CETN3, LINC00290, MIR4458HG, DMD, MIR3660, CUBN, LINC00992, SILC1, CAPNS1P1, RPL21P69, ANXA1, TAB2,
UST, SNCAIP-AS3, LOC102546228, SLC4A1APP2, TRPS1, SNX2P2, SRIP1, RNA5SP173, PIGUP1, PAIP2B, SLC25A5P5, EIF2S2P7, RPS27P28, LINC01182, LOC101928714, MAMDC2, SRSF10P2, GBP6, RPS3AP9, CNKSR4P, CHRM3, MIR8062, RPL35AP31, EEF1A1P37, NALF1,
RPS10P21, HDX

Set: Erythrocytes
